Organism: Homo sapiens
Source: Harmonizome dataset GeneRIF Biological Term Annotations
Set type: biological term
Association: gene-biological term associations from literature-supported statements describing functions of genes
Measurement: association by literature curation

Genes (202):
SFTPD, APBB1IP, PLA2G6, FCGR1A, FCGR2B, TLR2, DYSF, APP, NLRP3, GRB14, CLEC7A, IL17A, CYBB, NOD2, F2RL1, MERTK, HRG, SLC11A1, MARCO, CSF3, CDC42, FMNL1, TREX1, TLR4, FCAR,
MAPK14, TREM2, STX7, C5AR1, ITGB1, MSR1, IFNG, IL12A, NOX1, SFTPA1, RHOB, INPPL1, TUB, EPS8, XKR8, TGFB1, MRC1, FCGRT, PTEN, MYH9, CEBPD, ABCA1, MAPK3, SNX3, FCGR3B,
IL1B, CD209, CASP9, SYK, TXN, CSK, SIRPA, ORAI1, TLR8, PLAUR, APOD, SIRPB1, CYP2S1, ACKR3, PRKAA1, ITGAX, ARF6, MMP9, PROC, CYP2J2, STAB2, RAB27A, NCF4, CXCL16, HMGB1,
PPARG, RAPGEF1, PLA2G1B, APCS, IQSEC1, PLCG1, C4BPB, SYT2, FGFR2, CAMK1D, CDC42EP1, ERBB2, S100A9, C3, CEACAM3, CD14, ICAM3, SCN5A, MIR155, MBL2, APOH, TULP1, SNCA, NEWENTRY, LGALS3,
BCAR1, C2, CEBPB, MIR142, ATG16L1, PRKAA2, JMJD6, CRP, CIITA, RAC1, CXCL12, INHBA, DCN, MAP1LC3A, PRTN3, ITGB2, FASLG, SIGLEC5, PROS1, PRKCA, KCNA5, CLEC10A, ADIPOQ, ITGAM, AGER,
CAV1, WAS, COLEC12, STAB1, SREBF2, GULP1, TLR9, ADGRB1, FCGR3A, SERPINE1, S100A10, RXRA, TNF, SERPINA1, CD47, S100A8, CR1, VNN2, CLCN3, AKT1, C5, PECAM1, WASL, NCF1, RAPGEF3,
CD36, CERK, MAPK1, ITGAV, BIN2, PBX1, C4B, CEACAM1, VIPR2, GSR, MFGE8, CFH, CBL, PTPN6, FGG, THBS1, AFP, IL10, RGCC, GAS6, STIM1, LBP, ITGB5, RAP1A, SIGLEC11,
TNFSF13B, NFKB1, MMP2, CTSK, RHEB, AKT2, KCNA3, LRP1, SREBF1, AOX1, TP53, LILRA2, PIK3R1, ANXA2, CXCL8, ANXA1, CLEC11A, CALR, SOD3, ARF1, PRKCB, MTOR, FCGR2A, SPN, CSF3R,
P2RX7, PKNOX1

Set: phagocytosis
An endocytosis process that results in the engulfment of external particulate material by phagocytes. The particles are initially contained within phagocytic vacuoles (phagosomes), which then fuse with primary lysosomes to effect digestion of the particles. (Gene Ontology, GO_0006909)
